# oncology

Organism: Homo sapiens
Source: Harmonizome dataset GeneRIF Biological Term Annotations
Set type: biological term
Association: gene-biological term associations from literature-supported statements describing functions of genes
Measurement: association by literature curation

Genes (29):
IL6, CXCL8, F11R, HLA-G, EGFR, CD14, XRCC4, RARA, TNFSF11, SPHK1, AMH, WNT2B, NTN1, TNFRSF11B, LOXL2, MAPK1, RARB, IL10, CRP, IL2RA, TNFRSF11A, ERBB2, TAF1, RXRG, CST3,
KCNH1, MBL2, CALCA, TERT
